Phenotype: Abnormal systemic blood pressure
Species: Homo sapiens
Database: Human Phenotype Ontology gene annotations
Description: A chronic deviation from normal pressure in the systemic arterial system.
Identifier: HP:0030972
Synonyms: Abnormal systemic BP
Parent terms: is a Abnormal cardiovascular system physiology
Child terms with annotated genes: Hypotension (132); Blood pressure substantially higher in legs than arms (3); Asymmetric blood pressure between limbs (3); Increased blood pressure (527)
Further genes annotated only to more specific terms: 603

Genes with this phenotype in their diseases (4):
- HLA-B (major histocompatibility complex, class I, B): Giant cell arteritis (ORPHA:397, frequent)
- HLA-DRB1 (major histocompatibility complex, class II, DR beta 1): Giant cell arteritis (ORPHA:397, frequent)
- P4HA2 (prolyl 4-hydroxylase subunit alpha 2): Giant cell arteritis (ORPHA:397, frequent)
- PTPN22 (protein tyrosine phosphatase non-receptor type 22): Giant cell arteritis (ORPHA:397, frequent)
